Organism: Mus musculus
Source: miEAA, GO Annotations indirect mature

microRNAs (1):
mmu-miR-590-3p

microRNA set: piP-body (GO:0071547)
